GO term: L-serine catabolic process
Species: Homo sapiens
Database: Gene Ontology annotations
Description: The chemical reactions and pathways resulting in the breakdown of L-serine.
Identifier: GO:0006565
Synonyms: L-serine breakdown; L-serine catabolism; L-serine degradation
Parent terms: is a L-serine metabolic process; is a amino acid catabolic process; is a proteinogenic amino acid catabolic process
Aspect: biological process
Evidence codes: IBA biological aspect of ancestor; IDA direct assay; IEA electronic annotation; IGI genetic interaction

Genes annotated directly (6):
- SHMT1 (serine hydroxymethyltransferase 1): involved in, IDA PMID:17482557; IEA
- SHMT2 (serine hydroxymethyltransferase 2): involved in, IGI with UniProtKB:G3HW36 PMID:19513116; IEA
- SDSL (serine dehydratase like): involved in, IBA
- CBS (cystathionine beta-synthase): involved in, IDA PMID:18776696
- AGXT (alanine--glyoxylate aminotransferase): involved in, IDA PMID:10347152
- SDS (serine dehydratase): involved in, IDA PMID:15689518; IDA PMID:18342636; IBA
